Organism: Caenorhabditis elegans
Source: WormEnrichr library Coexpression Predicted GO Cellular Component 2018
Set type: genes predicted for the term from their co-expression with genes already linked to it

Genes (186):
aagr-3, acdh-10, aco-1, acox-1.2, acox-1.4, acox-1.6, act-1, act-5, adk-1, agef-1, ahcy-1, alp-1, aman-3, amt-4, anmt-2, anmt-3, apa-2, asb-2, atad-3, atn-1, B0395.3, bar-1, bcat-1, bcf-1, best-14,
blmp-1, C18B2.5, C45E5.1, cdh-10, col-99, copa-1, copb-1, copb-2, copd-1, copg-1, coq-8, cpr-5, cpt-4, cpz-2, ctsa-2, ctsa-3.1, daf-22, daf-8, daf-9, dap-3, dapk-1, deb-1, dex-1, dhs-28, dhs-3,
dlg-1, dnj-19, dnj-27, dnj-7, dpy-13, dpy-5, dpy-7, dre-1, eat-20, ech-5, egl-15, egl-44, elo-3, epg-3, eppl-1, exc-15, F26A10.2, F32H5.1, F47B7.2, F54D1.6, F56F10.1, fce-1, fozi-1, gas-1, gcst-1,
gcy-12, ges-1, gldc-1, got-1.2, grh-1, gsnl-1, gta-1, haf-4, haf-9, hlb-1, hpd-1, hpo-29, hsp-3, hxk-3, ifb-2, ile-2, immt-1, irg-8, jac-1, jmjc-1, K02G10.5, klp-4, lec-1, lev-11, lin-42,
lon-3, lrp-1, lrp-2, mans-2, maph-1.1, mbl-1, mca-1, mca-3, meic-1, mig-23, moe-3, mppa-1, mrp-1, mrps-31, mua-3, mup-4, mxl-3, myo-3, myrf-1, myrf-2, nduf-9, nep-17, nep-22, nuo-5, pan-1,
pat-3, pat-4, pcca-1, pcp-2, pcp-3, pcp-4, pgm-2, pho-1, ptc-3, ptrn-1, qua-1, R07E3.1, R09E10.5, rig-6, rol-6, rpsa-1, sca-1, sdha-1, sec-16A.2, sec-23, sel-2, set-27, sma-1, sma-5, smd-1,
smp-2, sqd-1, sqt-1, srf-3, sup-37, suro-1, syg-1, syg-2, T10H10.2, tag-10, tba-4, tba-8, tmem-135, tsp-14, tufm-1, unc-116, unc-22, unc-32, unc-54, unc-68, unc-82, uso-1, vab-10, vab-19, ver-3,
vha-11, vha-12, vha-16, vha-5, vha-6, Y16B4A.2, Y32F6B.1, Y37E3.17, Y38F2AR.12, Y39G8B.1, ZC190.4

Gene set: endoplasmic reticulum lumen (GO:0005788)
